Organism: Homo sapiens
Source: Gene Ontology annotations
Aspect: biological process
Evidence codes: IBA biological aspect of ancestor; IDA direct assay; IEA electronic annotation; ISS sequence or structural similarity

Genes annotated directly (2):
- PROM2 (prominin 2): involved in, IDA PMID:23583380
- UNC119 (unc-119 lipid binding chaperone): involved in, ISS; IBA; IEA

GO term: negative regulation of caveolin-mediated endocytosis
Any process that stops, prevents or reduces the frequency, rate or extent of caveolin-mediated endocytosis.
Identifier: GO:2001287
Synonyms: negative regulation of caveolae-dependent endocytosis; negative regulation of caveolae-mediated endocytosis; negative regulation of caveolin-dependent endocytosis
Parent terms: is a negative regulation of endocytosis; is a regulation of caveolin-mediated endocytosis
Regulates: negatively regulates caveolin-mediated endocytosis
